Hypopituitarism
Homo sapiens, Enrichr library Rare Diseases GeneRIF Gene Lists

Set type: genes associated with a disease
Resource: https://www.ncbi.nlm.nih.gov/gene/about-generif

Genes (86):
ADIPOQ, AICDA, ANOS1, APOE, AR, ARNT2, AVP, BMP2, BMP4, CETP, COL1A1, CUL7, CYP1A2, CYP2D6, ECE2, EIF2S3, FGF8, FGFR1, FNDC5, FOLR1, FOXA2, GH1, GHR, GHRH, GHRHR,
GHRL, GHSR, GLI2, GLI3, GNAI1, GPR101, HESX1, HHIP, HSD11B1, IARS2, IGF1, IGFALS, IGFBP3, IGSF1, IRF6, LEP, LHX3, LHX4, LPL, MIR126, MIR3610, MYC, NAT2, NF1, NOS3,
NOTCH3, NPPB, NR0B1, OTX2, PAX6, PHF6, PNPLA6, POU1F1, PRL, PROK2, PROKR2, PROP1, PTTG1, RBM28, RNPC3, ROBO1, SERPINE1, SHH, SIM1, SIX3, SOX2, SOX3, STAT5B, STK26, STX16,
TBX19, TCF7L1, TLE5, TOR2A, UBR1, VDR, WDR11, WFS1, XDH, XRCC4, XYLT1
